Parachartergus fraternus: curated Gene Ontology annotations
Source: UniProt-GOA
Evidence codes: EXP inferred from experiment

extracellular region (cellular component, GO:0005576)
- P0DRB2 (Fraternine): located in, EXP PMID:32867207
- P0DRA8 (Agelaia-MPI): located in, EXP PMID:27417686
